Organism: Homo sapiens
Source: ChEA3 tissue library, heart
Content: genes co-expressed with the factor in samples of this tissue

Co-expressed genes (300):
RP11-240B13.2 UTF1 CRIPTO3 ECEL1 ZNF296 LHFPL4 NANOGP8 ZDHHC22 LARGE2 NANOGP2 TERT ALPG DPPA2 MAD2L2 CARMIL2 FA2H CPNE9 RHOV HRH3 CAMKV CBLC ECEL1P1 CRYGEP GLDC SYT6
CARMIL3 FAM220CP CKMT1A CLN8 PDZD4 FCHO1 KRTCAP3 SEPHS1 CRIPTO CNMD DPPA5 SOX2 CYP2S1 GABRQ KIF5A TMEM125 EPHA1 ZSCAN10 NMU PCSK9 MFSD6L GRB7 CKMT1B CALB1 TUBB8P7
HES3 FGF19 PMAIP1 VSTM2B GUCA1A ETV4 HTR3A MATK PHC1 PABPC1L2B DNMT3B FOXH1 USP44 TMEM132D AC104131.1 MEIOB MAGEA4 RPSAP28 PALM3 EPHX3 FAM120A2P VASH2 PRR35 FGF4 TUBB8
EEF1A1P17 EGR4 MT1G KCNG3 PRKCG HTR2C NLRP2 GDPD2 LEFTY1 MEF2B CD19 DAZL AP1M2 PNPLA5 RP11-759L5.2 FBXL16 RP11-104D3.2 CRYBG2 KLK13 RP11-640N20.6 ANKRD24 POU5F1P3 FAM131B KLK8 BHLHE23
C19orf84 VRTN FRAT2 ABHD12B ACTL6B DPEP3 GABRA5 CILP2 ZDHHC19 GLS2 JPH4 KCNQ2 L1TD1 RPL10L PLAAT5 RP11-214N15.5 CRABP1 RPL4P3 RASAL1 ADGRG5 RPSAP11 SYN3 UBE2SP2 CFAP95 UNC5A
RP11-389O22.4 PIM2 PLA2G3 CLDN3 NLRP7 TEX19 RP11-307I14.2 FXYD7 ERAS C2CD4C TNFRSF8 PIPOX KDF1 CLDN6 HMGA1P1 P2RX2 HHLA1 UCMA RPS23P7 RP11-388B24.4 FOXB1 RP11-166J22.1 DCAF12L1 NKX1-2 HTR1D
CTD-2537I9.19 CRYGD PNMA5 ZFP42 DDIT4 POU5F1P4 SUSD3 RP11-543B16.2 FBXO2 GNG4 RP11-440K22.1 PIF1 EEF1A1P15 C13orf42 BRSK2 CRB3 FOXA3 CD164L2 HSP90AB1 ELMO3 TAFA5 C1orf94 XXBAC-B444P24.10 DBNDD1 KREMEN2
CYP2A13 RP11-229A12.2 SLC7A3 TCERG1L DRAXIN RP3-406A7.1 PRSS8 EFNA3 ZNF589 DRD4 SYNGR3 RTN4R POTEKP PDCL2 EEF1A1P27 SLC4A11 NPAS1 C1QL2 ZNF398 SALL2 NANOGP1 NUTM1 HTR6 AC016577.1 TTYH1
NPM1P50 TERF1 RP11-126D17.1 GALNT3 CTD-2545M3.6 LSR CLDN7 UNC13A RPL7AP38 CCDC92B SULT4A1 NR1I2 RPS15AP25 PHF21B SYT3 EEF1A1P5 RTBDN AC068137.13 PTMA SLC25A3P1 EEF1A1P12 SCGB3A2 RP11-356M20.1 RP11-204K16.1 ACTBP2
RPL34P33 CTC-458A3.1 EEF1A1P38 RP11-296A18.5 GRIK5 TTLL6 CRISP2 HMGA1P6 RBFOX3 KRT8P5 RTP1 DMRTB1 RPL39L RP11-343B5.1 CHGA TSGA10IP EEF1A1P7 NLRP12 RP11-28P17.3 CTD-2061E19.1 RP11-313E4.1 RP11-538P18.1 AC009413.2 TOP1MT RPS4XP21
SHISA7 UBBP1 RP3-486I3.4 RBM46 PKMYT1 AC104076.2 SNCB POU3F1 RP11-347C18.1 MROH3P M1AP CTB-85P21.1 TENT5B RHEBL1 AC114755.4 RPL7P5 RPRM RP11-490K7.1 CNIH2 ADD2 SCNN1G CAPG SNRPA CHEK2 RP11-44N17.1
CLIC1P1 CYP26A1 EIF4E1B RPL18P13 ARHGEF16 AC108039.1 EEF1A1P34 TUBB8B ALDOAP2 GABRA3 GAPDHP65 RP4-803A2.1 CDCA5 RPS15AP9 RND2 TUBB4A PAK1 GDAP1L1 RPS8P3 SEMA6A RPL7AP66 AEN CACNG7 FNDC11 RP11-147K6.2

Transcription factor: POU5F1 (POU class 5 homeobox 1)
